NPTX2
Homo sapiens, Harmonizome dataset Pathway Commons Protein-Protein Interactions

neuronal pentraxin II. This gene encodes a member of the family of neuronal petraxins, synaptic proteins that are related to C-reactive protein. This protein is involved in excitatory synapse formation. It also plays a role in clustering of alpha-amino-3-hydroxy-5-methyl-4-isoxazolepropionic acid (AMPA)-type glutamate receptors at established synapses, resulting in non-apoptotic cell death of dopaminergic nerve cells. Up-regulation of this gene in Parkinson disease (PD) tissues suggests that the protein may be involved in the pathology of PD. [provided by RefSeq, Feb 2009] (NCBI Entrez Gene Database, 4885)

Link: http://www.ncbi.nlm.nih.gov/gene/4885
Set type: interacting protein
Association: protein-protein associations from low-throughput or high-throughput protein-protein interaction data
Measurement: association by data aggregation

Genes (313):
FAF2, DNAJB12, POLR3A, ARFGAP1, USP36, KANK2, ZNF703, KALRN, MRTFA, SHANK2, AHNAK2, IL1B, RRM1, WIPF1, MFHAS1, MIB1, SACS, HNRNPC, PSMC1, TRPM1, PLEKHH1, LUZP1, RPP30, CHAF1B, MAP7D1,
USP10, HCFC2, CDC26, BICRA, MYO1D, DDX24, RBM10, TAF2, EPC1, DHX58, RPRD2, CTR9, TPH1, RBFA, ABCB1, ATP5F1C, ZFHX3, SERPINH1, TUBA4A, YAF2, BRWD1, ATM, RPS2, AIFM2, SBNO2,
TUBB6, TMEM131L, ZNF106, CNOT11, NCOR1, AGPAT1, ZC3H18, SMTN, SNX19, KLF10, MAP3K1, PREX2, PSMD2, CYP2U1, INSM1, SAMD9L, SHE, CSF1, RALGAPA1, AP4B1, DENND6B, PDHA2, AJAP1, ABRA, BPTF,
HOXB5, PCBP2, POP4, FERMT3, CENPV, SDF4, ACACA, CSMD2, DACT1, BAHCC1, OBSCN, UBA1, PML, GABRR1, MRGBP, TNR, MAP3K7, DIRAS2, TNFRSF18, MTRF1, ACTC1, FASTKD1, MATN4, FZR1, FAM117B,
ALPK3, KMT2A, DPM1, XYLT1, UBTF, TUFM, AHNAK, RPS21, RIMS2, PPIP5K2, RAD50, PPA2, FOSL2, ATP5PO, DDX47, ZBTB40, OPHN1, C4A, RUNX1, TBL2, PFDN2, ADNP, MIDEAS, TRABD2A, LRP1B,
PSMA3, SNRPF, FN1, GPR158, ELFN1, GTF3C4, CDV3, DYNLRB1, CEP55, NAV3, CLSTN1, PLOD2, MAP3K5, ETV6, ERP44, LOX, DNAH8, MCTP2, FRMD6, MAX, HOXA10, MYO18A, NFIL3, ABCA1, CDK5RAP2,
GEMIN5, DIP2B, SNRPD2, NUP98, ZBTB18, CLEC11A, PTBP1, NAIP, SPATA31H1, NRDC, SMYD4, GFPT1, TENM2, KIAA0319, RAG1, TPP1, CFAP91, CDC42EP1, PALD1, IL16, RBM39, CKAP4, TDG, FRMPD4, PDS5B,
SQOR, MYC, PGD, HK1, NPTXR, HSD17B4, UQCRFS1, MCM4, QPCTL, KIF20B, H2AZ1, MAP1A, PADI2, IGF2BP2, PITX2, MED12L, CNOT4, LGALS7B, FANCM, TUBB3, SUCLG1, EP400, CALD1, WDFY3, ZNF354B,
H3-3A, TMPRSS11A, USP48, PHF20, PRRC2A, TXN, NOMO2, RPL26L1, PKM, HADHB, CPSF2, ATP6V1D, DDX51, NPC1L1, ZNF586, PRR11, SYNE1, ZNF740, SMC6, CACNA1G, CYBA, TNS2, H2BC14, ACACB, SIPA1L3,
RBFOX2, PDLIM4, OTUD4, EHHADH, RPS16, RFX7, HIRA, NPR1, CAVIN3, ZC3H7B, ETV3, CROCC, CEP170, ARG1, DYNC1LI1, ITGAL, CNTN5, PRG4, LBX2, DUSP15, FOXC2, NCOR2, ZNF541, KIF12, H1-1,
MUC5AC, CALCOCO2, FLNA, TRAP1, BUB1, SMARCA5, ARID5B, RUNX2, CBFB, ADAMTS20, CFL1, TRAK1, UBA52, DENND3, AGK, KCNG3, H2AC4, LIMS1, ARID4B, POLG, MCF2L2, IMMT, CCM2L, XKRX, HSPB1,
BRD10, GSK3B, SUCLG2, PRKAR1B, NPTX1, MAST4, TRRAP, RPS27L, PLA2G4A, ANLN, LGALS1, PHF6, EXOSC1, SLC25A10, SDHA, LCN12, SEC11C, ST6GALNAC6, RCN2, MAGEB10, PPP2R3B, RAB11FIP5, SGO2, JUN, ZZEF1,
SH3RF1, RRP1B, MUC3A, MRPL14, FZD10, ABCA9, MAGI1, TNPO1, KARS1, CTBP1, ERBIN, TEX2, SETX
